# negative regulation of smoothened signaling pathway involved in dorsal/ventral neural tube patterning

Organism: Homo sapiens
Source: Gene Ontology annotations
Aspect: biological process
Evidence codes: ISS sequence or structural similarity

Any process that stops, prevents or reduces the frequency, rate or extent of smoothened signaling pathway involved in dorsal/ventral neural tube patterning.

Genes annotated directly (1):
- GPR161 (G protein-coupled receptor 161): involved in, ISS

Identifier: GO:1901621
Synonyms: down regulation of hedgehog signaling pathway involved in dorsal/ventral neural tube patterning; down regulation of hh signaling pathway involved in dorsal/ventral neural tube patterning; down regulation of smoothened signaling pathway involved in dorsal/ventral neural tube patterning; down regulation of smoothened signalling pathway involved in dorsal/ventral neural tube patterning; down-regulation of hedgehog signaling pathway involved in dorsal/ventral neural tube patterning; down-regulation of hh signaling pathway involved in dorsal/ventral neural tube patterning
Parent terms: is a negative regulation of smoothened signaling pathway; is a regulation of smoothened signaling pathway involved in dorsal/ventral neural tube patterning
Regulates: negatively regulates smoothened signaling pathway involved in dorsal/ventral neural tube patterning
